Organism: Xenopus tropicalis
Source: Alliance of Genome Resources disease annotations
Evidence codes: IEA electronic annotation

Associated genes (1):
- chst14 (carbohydrate (N-acetylgalactosamine 4-0) sulfotransferase 14): implicated via orthology, IEA based on CHST14 (Hsa), Chst14 (Mmu)

Disease: Ehlers-Danlos syndrome musculocontractural type 1
An Ehlers-Danlos syndrome that is characterized by distinctive craniofacial dysmorphism, congenital contractures of thumbs and fingers, clubfeet, severe kyphoscoliosis, muscular hypotonia, hyperextensible thin skin with easy bruisability and atrophic scarring, wrinkled palms, joint hypermobility, and ocular involvement and that has material basis in homozygous or compound heterozygous mutation in the CHST14 gene on chromosome 15q14.
Identifier: DOID:0080736
Synonyms: adducted thumb, clubfoot, and progressive joint and skin laxity syndrome; adducted thumb-clubfoot syndrome; adducted thumbs Dundar type; ATCS; CHST14-RELATED CONDITION; CHST14-RELATED DISORDERS
Parent terms: is a autosomal recessive disease; is a Ehlers-Danlos syndrome
